Organism: Homo sapiens
Source: TFLink, small-scale evidence

Targets (11):
- CD3G (CD3 gamma subunit of T-cell receptor complex): inferred by curator [TRRUST]; PMID 16219537, 29087512, 15879122
- CYP2E1 (cytochrome P450 family 2 subfamily E member 1): chromatin immunoprecipitation assay, inferred by curator [ReMap, TRRUST]; PMID 29087512, 29126285, 20723539
- DAND5 (DAN domain BMP antagonist family member 5): inferred by curator [TRRUST]; PMID 21603612, 29087512
- EGR3 (early growth response 3): chromatin immunoprecipitation assay, inferred by curator [FANTOM4_via_DoRothEA, GTRD, ReMap, TRRUST]; PMID 29126285, 20211142, 9819402, 27924024, 29087512, 10755616
- ICAM1 (intercellular adhesion molecule 1): chromatin immunoprecipitation assay, electrophoretic mobility shift assay, inferred by curator [GTRD, HTRI, IntAct_via_DoRothEA, ReMap, TRRUST]; PMID 29126285, 24234451, 19351910, 27924024, 29087512, 22900683
- IFNG (interferon gamma): inferred by curator [KEGG_via_DoRothEA, TRRUST]; PMID 12836278, 29087512, 27899662
- IL2 (interleukin 2): inferred by curator [IntAct_via_DoRothEA, KEGG_via_DoRothEA, TRRUST]; PMID 20557936, 24234451, 27899662, 12560487, 29087512
- IL5 (interleukin 5): chromatin immunoprecipitation assay, inferred by curator [GTRD, KEGG_via_DoRothEA, ReMap, TFactS_via_DoRothea]; PMID 29126285, 27899662, 17270283, 22761861, 27924024
- MYC (MYC proto-oncogene, bHLH transcription factor): chromatin immunoprecipitation assay, inferred by curator [FANTOM4_via_DoRothEA, GTRD]; PMID 16874304, 27924024, 20211142
- NKX2-3 (NK2 homeobox 3): inferred by curator [IntAct_via_DoRothEA]; PMID 24234451, 21803625
- SP1 (Sp1 transcription factor): chromatin immunoprecipitation assay, inferred by curator [GTRD, ReMap, TRRUST]; PMID 29087512, 21603612, 29126285, 27924024

Transcription factor: NFATC1 (nuclear factor of activated T cells 1)
